positive regulation of uterine smooth muscle contraction
Canis lupus familiaris, Gene Ontology annotations

Any process that increases the frequency, rate or extent of uterine smooth muscle contraction.

Identifier: GO:0070474
Synonyms: positive regulation of myometrial contraction; positive regulation of myometrial smooth muscle contraction; positive regulation of myometrium contraction; up regulation of uterine smooth muscle contraction; up-regulation of uterine smooth muscle contraction; upregulation of uterine smooth muscle contraction
Parent terms: is a positive regulation of smooth muscle contraction; is a regulation of uterine smooth muscle contraction
Regulates: positively regulates uterine smooth muscle contraction
Aspect: biological process
Evidence codes: IBA biological aspect of ancestor; IEA electronic annotation

Genes annotated directly (3):
- OXT (oxytocin/neurophysin I prepropeptide): involved in, IBA
- OXTR (oxytocin receptor): involved in, IEA
- GPER1 (G protein-coupled estrogen receptor 1): involved in, IEA
